Gene list: cell cycle G2/M phase transition (GO:0044839)
Species: Caenorhabditis elegans
Database: WormEnrichr library Coexpression Predicted GO Biological Process 2018
Set type: genes predicted for the term from their co-expression with genes already linked to it

Genes (80):
- act-2 (Actin-2)
- air-1 (Aurora kinase)
- apc-10 (Anaphase-promoting complex subunit 10)
- ari-1.4 (Ariadne domain-containing protein;RBR-type E3 ubiquitin transferase)
- bath-42 (BTB and MATH domain-containing protein 42)
- capg-2 (CAP-G condensin subunit)
- cdk-1 (Cyclin-dependent kinase 1)
- cdl-1 (Histone RNA hairpin-binding protein)
- cec-3 (Chromo domain-containing protein cec-3)
- cids-2 (CID domain-containing protein)
- ctf-8 (Ctf8)
- cyb-1 (G2/mitotic-specific cyclin-B1)
- cyk-4 (Rac GTPase-activating protein 1)
- dpl-1 (Transcription factor dpl-1)
- dscc-1 (Sister chromatid cohesion protein DCC1)
- dsh-2 (DiSHevelled related)
- dvc-1 (DNA-dependent metalloprotease dvc-1)
- ect-2 (Protein ECT2)
- efl-1 (E2F/DP family winged-helix DNA-binding domain-containing protein)
- ergo-1 (Piwi domain-containing protein;Piwi-like protein ergo-1)
- F40F8.11 (NADAR domain-containing protein)
- fbxl-2 (F-box domain-containing protein)
- fsn-1 (F-box/SPRY domain-containing protein 1)
- fzy-1 (WD repeat-containing protein fzy-1)
- gld-3 (Defective in germ line development protein 3)
- gna-2 (glucosamine-phosphate N-acetyltransferase)
- gtf-2H2C (General transcription factor IIH subunit 2)
- hsr-9 (Protein hsr-9)
- ify-1 (Securin-like protein)
- inx-14 (Innexin-14)
- lag-1 (Suppressor of hairless protein homolog)
- lin-53 (putative histone-binding protein lin-53)
- mans-4 (alpha-1,2-Mannosidase)
- mcm-7 (DNA replication licensing factor MCM7)
- meg-1 (Protein meg-1)
- meg-2 (Protein meg-2)
- meg-3 (uncharacterized protein)
- meg-4 (J domain-containing protein)
- mex-5 (Zinc finger protein mex-5)
- mex-6 (Zinc finger protein mex-6)
- mig-5 (Segment polarity protein dishevelled homolog mig-5)
- mom-2 (Protein mom-2)
- nasp-2 (Tetratricopeptide SHNi-TPR domain-containing protein)
- nfyc-1 (Nuclear transcription factor Y subunit nfyc-1)
- nop-1 (Pseudocleavage protein nop-1)
- npp-22 (Nucleoporin ndc-1)
- ntl-2.2 (NOT2/NOT3/NOT5 C-terminal domain-containing protein)
- orc-1 (Origin recognition complex subunit 1)
- pafo-1 (RNA polymerase II-associated factor 1 homolog)
- pash-1 (DRBM domain-containing protein)
- patr-1 (Protein PAT1 homolog 1)
- pcn-1 (Proliferating cell nuclear antigen)
- pir-1 (RNA/RNP complex-1-interacting phosphatase homolog)
- plk-1 (Serine/threonine-protein kinase plk-1)
- puf-6 (Pumilio domain-containing protein 6)
- rad-51 (DNA repair protein RAD51 homolog)
- rnr-1 (Ribonucleoside-diphosphate reductase large subunit)
- rpa-1 (putative replication factor A 73 kDa subunit)
- rsa-1 (Serine/threonine-protein phosphatase 2A regulatory subunit rsa-1)
- sel-10 (F-box/WD repeat-containing protein sel-10)
- smn-1 (Tudor domain-containing protein)
- sna-1 (Small Nuclear RNA (snRNA) Associated protein)
- snpc-1.1 (snRNA-activating protein complex subunit 1)
- spd-2 (Spindle-defective protein 2)
- spn-4 (RRM domain-containing protein)
- spsb-2 (SPRY domain-containing SOCS box protein 1)
- sun-1 (Sun domain-containing protein 1)
- sut-6 (FHA domain-containing protein)
- sws-1 (SWIM-type domain-containing protein)
- T12C9.7 (CYCLIN domain-containing protein;Cyclin-like domain-containing protein)
- tbp-1 (TATA-box-binding protein)
- tsp-12 (Tetraspanin-12)
- tut-2 (Cytoplasmic tRNA 2-thiolation protein 2)
- ubq-1 (Ubiquitin-related)
- ulp-2 (Ubiquitin-like protease 2;Ubiquitin-like protease family profile domain-containing protein)
- wapl-1 (WAPL domain-containing protein;Wings apart-like protein homolog 1)
- wdr-5.1 (WD repeat-containing protein wdr-5.1)
- zen-4 (Kinesin-like protein)
- zfp-2 (Zinc finger protein zfp-2)
- zif-1 (Zinc finger-interacting factor 1)
